microRNA set: Gadd45a
Species: Rattus norvegicus
Database: miEAA, miRTarBase mature

microRNAs (2):
- rno-miR-1-3p
- rno-miR-499-5p
